Relations of Homo sapiens HCK in MSigDB transcription factor motif sets, through Pathway Commons

HCK has its expression controlled by ESR1; TAL1; TCF3.